Set: PMC3102637-1471-2105-12-99-S2.XLSX-11 Sigpathways In AA P 0 001-Unnamed 13 TEAD1
Species: Homo sapiens
Database: Enrichr library Rummagene transcription factors
Study: PMC3102637
Set type: gene sets mined from supplementary tables of open-access papers
Resource: https://rummagene.com/

Genes (11):
ADCY1 ADCY8 CHRM2 CHRM3 COL2A1 DMD GALNT3 GNA12 PLCD3 RPS6KA6 SEMA4B
